Organism: Homo sapiens
Source: miEAA, GO Annotations indirect mature

microRNAs (58):
- hsa-let-7b-5p
- hsa-miR-10a-5p
- hsa-miR-10b-5p
- hsa-miR-124-3p
- hsa-miR-125a-5p
- hsa-miR-125b-5p
- hsa-miR-1277-5p
- hsa-miR-1295b-3p
- hsa-miR-1296-5p
- hsa-miR-143-3p
- hsa-miR-155-5p
- hsa-miR-181b-5p
- hsa-miR-190a-3p
- hsa-miR-199a-5p
- hsa-miR-23b-3p
- hsa-miR-30a-5p
- hsa-miR-3163
- hsa-miR-3191-3p
- hsa-miR-3202
- hsa-miR-329-3p
- hsa-miR-335-5p
- hsa-miR-362-3p
- hsa-miR-375-3p
- hsa-miR-3909
- hsa-miR-3924
- hsa-miR-3941
- hsa-miR-409-3p
- hsa-miR-4263
- hsa-miR-4302
- hsa-miR-4509
- hsa-miR-4524b-3p
- hsa-miR-4533
- hsa-miR-4744
- hsa-miR-4789-3p
- hsa-miR-4789-5p
- hsa-miR-4799-5p
- hsa-miR-484
- hsa-miR-5011-5p
- hsa-miR-5580-3p
- hsa-miR-568
- hsa-miR-576-5p
- hsa-miR-603
- hsa-miR-6072
- hsa-miR-6079
- hsa-miR-615-3p
- hsa-miR-627-3p
- hsa-miR-6733-3p
- hsa-miR-6758-3p
- hsa-miR-6795-5p
- hsa-miR-6852-3p
- hsa-miR-6887-5p
- hsa-miR-6891-3p
- hsa-miR-8080
- hsa-miR-8485
- hsa-miR-92b-5p
- hsa-miR-93-5p
- hsa-miR-98-5p
- hsa-miR-99b-5p

microRNA set: glucokinase activity (GO:0004340)
